Organism: Canis lupus familiaris
Source: Gene Ontology annotations
Aspect: biological process
Evidence codes: IBA biological aspect of ancestor; IEA electronic annotation

Genes annotated directly (3):
- TNRC6A (trinucleotide repeat containing adaptor 6A): involved in, IBA; IEA
- TNRC6B (trinucleotide repeat containing adaptor 6B): involved in, IBA; IEA
- TNRC6C (trinucleotide repeat containing adaptor 6C): involved in, IBA; IEA

Genes annotated directly: involved in, IEA (8):
- AGO2 (argonaute RISC catalytic component 2)
- CNOT1 (CCR4-NOT transcription complex subunit 1)
- CNOT7 (CCR4-NOT transcription complex subunit 7)
- CPEB3 (cytoplasmic polyadenylation element binding protein 3)
- EIF4ENIF1 (eukaryotic translation initiation factor 4E nuclear import factor 1)
- POLR2G (RNA polymerase II subunit G)
- TOB1 (transducer of ERBB2, 1)
- ZFP36 (ZFP36 ring finger protein)

GO term: positive regulation of nuclear-transcribed mRNA poly(A) tail shortening
Any process that increases the frequency, rate or extent of poly(A) tail shortening of a nuclear-transcribed mRNA. Poly(A) tail shortening is the decrease in length of the poly(A) tail of an mRNA from full length to an oligo(A) length.
Identifier: GO:0060213
Parent terms: is a regulation of nuclear-transcribed mRNA poly(A) tail shortening; is a positive regulation of mRNA catabolic process
Regulates: positively regulates nuclear-transcribed mRNA poly(A) tail shortening
